Disease: autosomal dominant intellectual developmental disorder 60 with seizures
Species: Saccharomyces cerevisiae S288C
Database: Alliance of Genome Resources disease annotations
Description: An autosomal dominant intellectual developmental disorder characterized by global developmental delay apparent in infancy, followed by onset of seizures in the first years of life that has material basis in heterozygous mutation in the AP2M1 gene on chromosome 3q27.
Identifier: DOID:0061050
Synonyms: autosomal dominant intellectual developmental disorder 60; autosomal dominant mental retardation 60; autosomal dominant mental retardation 60 with seizures; intellectual developmental disorder 60 with seizures; MRD60
Parent terms: is a autosomal dominant intellectual developmental disorder; is a epilepsy
Evidence codes: IEA electronic annotation

Associated genes (1):
- APM4 (Apm4p): implicated via orthology, IEA based on AP2M1 (Hsa)
